Organism: Caenorhabditis elegans
Source: WormCat

Genes (6):
- blos-1 (Biogenesis of lysosome-related organelles complex 1 subunit 1)
- blos-2 (Biogenesis of lysosome-related organelles complex 1 subunit 2)
- C34D4.4 (putative Golgi apparatus membrane protein-like protein C34D4.4)
- fer-1 (C2 domain-containing protein;Sperm vesicle fusion protein fer-1)
- sec-20 (Sec20 C-terminal domain-containing protein)
- sel-2 (Putative neurobeachin homolog)

Category: Trafficking: vesicle targeting/fusion: other
